Organism: Rattus norvegicus
Source: Gene Ontology annotations
Aspect: biological process
Evidence codes: IMP mutant phenotype

Genes annotated directly (1):
- Crhr2 (corticotropin releasing hormone receptor 2): involved in, IMP PMID:16012930

Further genes annotated to more specific terms (3):
- Npr2 (natriuretic peptide receptor 2)
- Gpr39 (G protein-coupled receptor 39)
- Nppc (natriuretic peptide C)

GO term: gastric motility
The spontaneous peristaltic movements of the stomach that aid in digestion, moving food through the stomach and out through the pyloric sphincter into the duodenum.
Identifier: GO:0035482
Parent terms: is a digestive system process
Child terms with annotated genes: gastric emptying (3)
